Signature: Breast_Williams08_41genes
Species: Homo sapiens
Database: GeneSigDB
Description: Table 3. The genes regulated only by the induction of ER (beta) ER-regulated genes not showing any tendency to be regulated by E2 activation of ER (and not affected by Tet withdrawal in the mock T47D PBI cell line). Fold change indicates results by array  except when real-time PCR has been performed (indicated by I; FC denote comparison Tet- E2 versus Tet+ E2). Only differentially expressed genes above cut-off are listed.
Tissue: Breast
Study organism: Human
Platform: OPERON_HUMANv3
Source paper: PMID 17700529, Table31

Genes (28):
ADM, ALG14, ANXA9, APOD, CBX5, CYB5R3, EDN1, GSTT2, HMGCL, KCTD11, KIF21A, LDHC, LRRC15, MRPS16, NDRG3, NRIP3, OXR1, P2RY2, PANK2, PIGK, RPL21, S100A6, SEPTIN9, SIPA1L2, STK3,
TRMT10A, UGT1A9, UQCRFS1
